# soon

Organism: Homo sapiens
Source: Harmonizome dataset GeneRIF Biological Term Annotations
Set type: biological term
Association: gene-biological term associations from literature-supported statements describing functions of genes
Measurement: association by literature curation

Genes (28):
- RGS9BP (regulator of G protein signaling 9 binding protein)
- MMP9 (matrix metallopeptidase 9)
- AAAS (aladin WD repeat nucleoporin)
- SELE (selectin E)
- TNF (tumor necrosis factor)
- CCR2 (C-C motif chemokine receptor 2)
- MBL2 (mannose binding lectin 2)
- CLEC7A (C-type lectin domain containing 7A)
- ATM (ATM serine/threonine kinase)
- DCLRE1C (DNA cross-link repair 1C)
- GRIN3A (glutamate ionotropic receptor NMDA type subunit 3A)
- MAPK12 (mitogen-activated protein kinase 12)
- KRT18 (keratin 18)
- FABP3 (fatty acid binding protein 3)
- CDCP1 (CUB domain containing protein 1)
- TLR2 (toll like receptor 2)
- AQP3 (aquaporin 3 (Gill blood group))
- MEF2A (myocyte enhancer factor 2A)
- CDK1 (cyclin dependent kinase 1)
- GLUD2 (glutamate dehydrogenase 2)
- NPPB (natriuretic peptide B)
- TRIM5 (tripartite motif containing 5)
- HSPA8 (heat shock protein family A (Hsp70) member 8)
- TP53 (tumor protein p53)
- CCNB1 (cyclin B1)
- NTF3 (neurotrophin 3)
- TLR4 (toll like receptor 4)
- LEP (leptin)
